Set: DNA-directed RNA polymerase II, core complex (GO:0005665)
Species: Saccharomyces cerevisiae
Database: YeastEnrichr library GO Cellular Component 2018
Set type: genes annotated to a Gene Ontology cellular component

Genes (13):
- NPA3 (GTPase NPA3)
- RPB10 (DNA-directed RNA polymerase core subunit RPB10)
- RPB11 (DNA-directed RNA polymerase II core subunit RPB11)
- RPB2 (DNA-directed RNA polymerase II core subunit RPB2)
- RPB3 (DNA-directed RNA polymerase II core subunit RPB3)
- RPB4 (DNA-directed RNA polymerase II subunit RPB4)
- RPB5 (DNA-directed RNA polymerase core subunit RPB5)
- RPB7 (DNA-directed RNA polymerase II subunit RPB7)
- RPB8 (DNA-directed RNA polymerase core subunit RPB8)
- RPB9 (DNA-directed RNA polymerase II core subunit RPB9)
- RPC10 (DNA-directed RNA polymerase core subunit RPC10)
- RPO21 (DNA-directed RNA polymerase II core subunit RPO21)
- RPO26 (DNA-directed RNA polymerase core subunit RPO26)
